# multidrug-resistant tuberculosis

Organism: Rattus norvegicus
Source: Rat Genome Database disease ontology annotations
Evidence codes: ISO sequence orthology

A tuberculosis that is resistant to isoniazid and rifampicin, the two most powerful first-line anti-TB drugs.

Genes annotated directly (3):
- RT1-Bb (RT1 class II, locus Bb): ISO PMID:14522182
- RT1-Db1 (RT1 class II, locus Db1): ISO PMID:14522182
- Foxp3 (forkhead box P3): ISO PMID:25483347

Identifier: DOID:401
Synonyms: drug-resistant tuberculosis; MDR tuberculosis; multi-drug resistant tuberculosis
Parent terms: is a tuberculosis
